Organism: Homo sapiens
Source: Harmonizome dataset GO Biological Process Annotations 2015
Set type: biological process

Genes (41):
SOD1, PSEN1, SIX1, CCNB2, CTC1, RIPK3, PBX1, SLC46A2, FOXE1, APC, HAND2, JARID2, FOXN1, HES1, EPHB3, HOXA3, MAFB, LMO4, CRKL, PAX1, SHH, PSEN2, CARMIL2, TGFBR1, BCL2L11,
FGF10, TBX1, ABL1, CTNNB1, TYR, BCL11B, BCL2, FADD, SIX4, GATA3, MYB, IKZF1, CACNB4, FGF3, ZBTB1, RAG1

Set: thymus development
The process whose specific outcome is the progression of the thymus over time, from its formation to the mature structure. The thymus is a symmetric bi-lobed organ involved primarily in the differentiation of immature to mature T cells, with unique vascular, nervous, epithelial, and lymphoid cell components. (Gene Ontology, GO_0048538)
Link: http://amigo.geneontology.org/amigo/term/GO:0048538
